Organism: Homo sapiens
Source: singleCellBase
Tissue: Lymph node

Markers, PMID 32866963 (5):
IL7R, CD3G, CD3E, CD3D, CD8A

Cell type: CD8 T cells, Lymph node
Subtypes: CD8+ T cells
Papers: Human germinal centres engage memory and naive B cells after influenza vaccination
